GO term: regulation of ER to Golgi vesicle-mediated transport
Species: Rattus norvegicus
Database: Gene Ontology annotations
Description: Any process that modulates the rate, frequency, or extent of ER to Golgi vesicle-mediated transport, the directed movement of substances from the endoplasmic reticulum (ER) to the Golgi, mediated by COP II vesicles. Small COP II coated vesicles form from the ER and then fuse directly with the cis-Golgi. Larger structures are transported along microtubules to the cis-Golgi.
Identifier: GO:0060628
Parent terms: is a regulation of intracellular transport; is a regulation of vesicle-mediated transport
Regulates: regulates endoplasmic reticulum to Golgi vesicle-mediated transport
Child terms with annotated genes: positive regulation of ER to Golgi vesicle-mediated transport (5)
Aspect: biological process
Evidence codes: IBA biological aspect of ancestor; IEA electronic annotation; IMP mutant phenotype; ISO sequence orthology; ISS sequence or structural similarity

Genes annotated directly (4):
- Lrrk2 (leucine-rich repeat kinase 2): involved in, IEA; ISO
- Scfd1 (sec1 family domain containing 1): involved in, IMP PMID:14565970
- Use1 (unconventional SNARE in the ER 1): acts upstream of or within, ISO
- Yipf5 (Yip1 domain family, member 5): acts upstream of or within, ISO | involved in, ISS; IBA; ISO

Genes annotated directly: involved in, ISO (4):
Rnf139 Shisa5 Rint1 Gas1

Further genes annotated to more specific terms (5):
- Arf1 (ARF GTPase 1)
- Pgap1 (post-GPI attachment to proteins inositol deacylase 1)
- Sorl1 (sortilin related receptor 1)
- Stx18 (syntaxin 18)
- Tbc1d20 (TBC1 domain family, member 20)
